Vaccinia virus Ankara 54.4k ankyrin repeat protein f2
Homo sapiens, Enrichr library Virus-Host PPI P-HIPSTer 2020

Set type: human proteins that interact, or are predicted to interact, with a virus or viral protein
Resource: http://phipster.org/

Genes (491):
A8MQB9, A8MYG8, ABTB1, ABTB2, ABTB3, ACAP1, ACAP2, ACAP3, ACBD6, AGAP1, AGAP11, AGAP2, AGAP3, AGAP4, AGAP5, AGAP7P, AKT1, AKT3, ANK1, ANK2, ANK3, ANKAR, ANKDD1A, ANKDD1B, ANKEF1,
ANKFN1, ANKFY1, ANKHD1, ANKIB1, ANKK1, ANKLE1, ANKLE2, ANKMY1, ANKMY2, ANKRA2, ANKRD1, ANKRD10, ANKRD11, ANKRD12, ANKRD13A, ANKRD13B, ANKRD13C, ANKRD16, ANKRD17, ANKRD18A, ANKRD18B, ANKRD19P, ANKRD2, ANKRD20A1, ANKRD20A2P,
ANKRD20A3P, ANKRD20A4P, ANKRD20A5P, ANKRD20A8P, ANKRD22, ANKRD23, ANKRD24, ANKRD26, ANKRD26P1, ANKRD27, ANKRD28, ANKRD29, ANKRD30A, ANKRD30B, ANKRD30BL, ANKRD31, ANKRD33, ANKRD33B, ANKRD34A, ANKRD34B, ANKRD34C, ANKRD35, ANKRD36, ANKRD36B, ANKRD36C,
ANKRD37, ANKRD39, ANKRD40, ANKRD42, ANKRD44, ANKRD45, ANKRD46, ANKRD49, ANKRD50, ANKRD52, ANKRD53, ANKRD54, ANKRD55, ANKRD6, ANKRD60, ANKRD61, ANKRD62, ANKRD63, ANKRD65, ANKRD66, ANKRD7, ANKRD9, ANKS1A, ANKS1B, ANKS3,
ANKS4B, ANKS6, ANKZF1, AP2A1, APP, ARHGEF4, ARX, ASAP1, ASAP2, ASAP3, ASB1, ASB10, ASB11, ASB12, ASB13, ASB14, ASB15, ASB16, ASB18, ASB2, ASB3, ASB4, ASB5, ASB6, ASB7,
ASB8, ASB9, ASPG, ASZ1, AURKA, AURKC, BAG3, BANK1, BARD1, BCL3, BCOR, BCORL1, BRCA1, BRSK1, CAMKK1, CAMTA1, CAMTA2, CASKIN1, CASKIN2, CASP1, CASP10, CASP12, CASP14, CASP2, CASP3,
CASP4, CASP5, CASP6, CASP7, CASP8, CASP9, CCDC144BP, CCDC144CP, CCDC87, CD8A, CDC42BPG, CDK1, CDK11A, CDK11B, CDK13, CDK16, CDK2, CDK4, CDK5, CDK6, CDK9, CDKL1, CDKL3, CDKN2A, CDKN2B,
CDKN2C, CDKN2D, CHEK1, CHUK, CILK1, CLIP3, CLIP4, CLK1, CLK2, CLK4, CLPB, CSNK1A1, CSNK1D, CSNK1E, CSNK2A1, CSNK2A3, CTNNB1, CTTNBP2, DAPK1, DAPK3, DCLK1, DDR2, DGKI, DGKZ, DST,
DYRK1A, DYRK2, DYRK3, DZANK1, EGFR, EHMT1, EHMT2, ELK3, ERBB2, ERBB3, ERBB4, ERF, ESPN, ESPNL, ETS1, ETS2, ETV4, ETV5, FANK1, FEM1A, FEM1B, FEM1C, FHL2, FN1, FYN,
GABPB1, GABPB2, GAK, GATA2, GATA6, GIT1, GIT2, GLS, GLS2, GPANK1, GRB2, GRK1, GRK2, GRK5, GRK6, GSK3B, HACE1, HECTD1, HIPK1, HIPK4, HSP90AA1, HSP90AB1, HSPA4, HSPA5, HSPA8,
IBTK, IKBKB, ILK, INVS, IRAK2, ISL1, KALRN, KANK1, KANK2, KANK3, KANK4, KIDINS220, KRIT1, LATS1, LHX8, LILRB2, LIMD1, LIMS2, LMCD1, LRRK1, LRRK2, MAK, MAP2K5, MAP3K1, MAP3K6,
MAP3K8, MAP4K1, MAPK1, MAPK11, MAPK12, MAPK13, MAPK14, MAPK3, MAPK4, MAPK6, MAPK7, MAPK8, MAST1, MAST3, MAST4, MELK, MIB1, MIB2, MIF, MINK1, MPHOSPH8, MSN, MTPN, MYO16, MYO3B,
NDUFA9, NEK9, NFATC3, NFKB1, NFKB2, NFKBIA, NFKBIB, NFKBID, NFKBIE, NFKBIL1, NFKBIZ, NIM1K, NLK, NOTCH1, NOTCH2, NOTCH3, NOTCH4, NRARP, NUAK1, NUDT12, OSBPL1A, OSTF1, OTC, PAK1, PAK2,
PAK3, PCGF6, PDPK1, PDPK2P, PHKG1, PHKG2, PIK3AP1, PLA2G6, PLEC, PLK1, PLK2, PLK3, PNCK, POLR1G, POTEA, POTEB, POTEB2, POTEC, POTED, POTEE, POTEF, POTEG, POTEH, POTEI, POTEJ,
POTEM, PPP1CA, PPP1CC, PPP1R12A, PPP1R12B, PPP1R12C, PPP1R13B, PPP1R13L, PPP1R16A, PPP1R16B, PPP1R27, PRICKLE1, PRICKLE2, PRKAA1, PRKACA, PRKACB, PRKACG, PRKCA, PRKCB, PRKCD, PRKCH, PRKCI, PRKCQ, PRKG1, PRKG2,
PRKX, PRKY, PRPF19, PSKH1, PSMC1, PSMD1, PSMD10, PSMD4, PXN, Q5SRD3, Q5T2P9, RAB23, RAD23B, RAI14, RB1, RBBP6, RBL1, RBL2, RBPJ, RCOR1, REL, RELA, RELB, RFXANK, RIPK4,
RNASEL, RNF113B, RPL24, RPS3, RPS6KA1, RPS6KA4, RPS6KB1, RPS6KC1, SBK2, SCYL2, SFN, SHANK1, SHANK3, SIK1, SKP1, SLF1, SNCAIP, SOWAHB, SOWAHC, SOWAHD, SQSTM1, SRC, SRPK2, STAT1, STAT3,
STK24, STK25, STK3, STK33, STK4, TANC1, TANC2, TAP2, TBCK, TEX14, TNIK, TNKS, TNKS2, TNNI3K, TONSL, TP53, TP53BP2, TRANK1, TRIB3, TRIM28, TRIM5, TRIO, TRPA1, TRPC1, TRPC4,
TRPC5, TRPC6, TRPC7, TRPV1, TRPV2, TRPV3, TRPV4, TRPV5, TRPV6, TUBA1A, TUBA1B, TUBA1C, TUBA3C, TUBA3E, TUBA4A, TUBA4B, TUBA8, TUBB, TUBB2A, TUBB2B, TUBB3, TUBB4A, TUBB4B, TUBB6, TUBB8,
UACA, UBC, UBD, USH1G, VARS1, VCAM1, WTIP, YWHAB, YWHAE, YWHAG, YWHAH, YWHAQ, YWHAZ, ZDHHC13, ZDHHC17, ZYX
